Organism: Mus musculus
Source: ChIP-Atlas target genes
Method: ChIP-seq peaks within 1 kb of the transcription start site, averaged over public experiments; at most 1,000 genes are listed

Genes ranked by mean peak score (1000):
Tut7, Hjurp, A730008H23Rik, Sde2, Pomp, Ublcp1, Fkbp1a, Cops7a, BC003965, Ddx46, Dynlt2a2, Dynlt2a3, Tcte3, Cenps, Mrpl52, Cltc, Ermardl2, Kdm5a, Ermardl1, Scrib, Arpc2, Ermard, Spi1, Exoc3, Zfp335,
Rraga, Sirt6, Ankrd24, Ap4e1, Dhrs11, Odad1, Ptcd2, Mrps27, Arih2, Slc35a1, Wasl, Scamp4, Adat3, Wdr5, Rabgef1, Nbn, Pigm, P2rx1, 2810021J22Rik, Ube2j2, Psmd12, Zc3h18, Txnl4b, Dhx38, Natd1,
Prkag1, Tbck, Aimp1, Tex10, Myl12a, Snx11, Hspe1, Hspd1, Caprin2, Per2, Arhgef7, Mettl25, Ccdc59, Tdp1, Efcab11, Ift88, Pih1d2, Nkapd1, Fbxo22, Snrpd1, Rac1, Wdr27, 1600012H06Rik, Ppid, Morc3,
Psma6, Atg16l1, Orc5, Ddx19b, Epn1, Rbsn, Gpatch2l, Lrrc47, Prkab1, Nme1, Nip7, Cog8, Rpia, Ippk, Caap1, Nol10, Lonp2, Adrm1, Mrpl44, Calm3, Tsr3, Gnptg, Mettl6, Eaf1, Mcl1,
Pgs1, Rer1, Morn1, Dnttip1, Smg7, Mrpl12, Prdm15, Ccar2, Spring1, Rnft2, Sowahc, Septin10, Mapk1ip1l, Ddx5, Cep95, Dbnl, 0610030E20Rik, Snrpc, Sco1, Adprm, Exoc7, Napg, Aaas, Lig4, Asb6,
Mrpl39, Ssbp1, Noc3l, Polr2m, Hmgxb3, Zfp668, Zfp646, Xndc1, Rnf121, Trnau1ap, Pik3r2, Rad1, Brix1, Nr1h2, Mrpl58, Nup214, Pak1ip1, Vamp3, Ppih, Hhex, Mtmr2, Ifnar1, Zfp623, Exosc10, Chmp5,
Bag1, Cd276, Sfswap, Cfap54, Tsnax, Ppan, Xkr7, Snrpb, Trp53rkb, Fbxw2, Amz2, Mogs, Tmem203, Ndor1, Ddx18, Cherp, Rapgef6, Vps11, Sra1, 9930012K11Rik, Ppip5k2, Gin1, Lyl1, Ubr4, Ccdc9,
Pofut2, Hemk2, Crk, Eif3g, Lrrc8a, Nfe2, Nsun5, Tssk6, Ndufa13, Gpr107, Kif3b, Srp19, Itpa, Rfesd, Atp13a1, Ppp4c, Snrpe, Ccdc97, Cep41, Polg, Mon1b, Otud7b, Trip4, Tbpl1, Shprh,
Mettl23, Rexo5, Eri2, Arpc5l, Topbp1, Aco1, Ndufv1, Thumpd3, Nfx1, Cmtm6, Acbd5, Eif2s1, Dnajc10, Atp6v1d, Senp1, Pfkm, Spty2d1, Cap1, Med17, Rchy1, Nfat5, Ppp1r11, Gle1, Faf2, Ccm2,
Tomt, Lamtor1, Spg11, Med7, Mef2a, Sft2d1, Ski, Tsg101, Sypl1, Slc39a13, Gmcl1, Ska3, Mrpl57, Rps27rt, Rab13, Cenpw, Bbs4, Ift46, Utp15, Ankra2, Ndfip2, Trmt112, Prdx5, Nvl, Rpl37,
Exoc5, Ap5m1, Slc15a4, Clptm1l, Isy1, Riok1, Cage1, Klhdc2, Taf12, Vta1, Rrn3, Zbtb9, Dpy19l3, Ube2f, Msh6, Cstf2, Atxn2, Arcn1, Cdk7, Hps5, Gtf2h1, Cct8, Rsph3a, Tcf3, Rnaseh2b,
Exosc3, Tmem161b, Nek4, Aurkaip1, Secisbp2, Mlycd, Cenpu, Trmt10c, Gtpbp4, Tmem126a, Lsm4, Rbks, Babam2, Lsm2, Dvl3, Wipi2, Cfap20, Klhl20, Ap1m1, Pex2, Aggf1, Zfp426, Trp53rka, Ppp1r16b, Ankrd17,
Mrps35, Nopchap1, Mtmr14, Ncdn, AU040320, Gm5617, Stk11ip, Nudcd3, Bms1, Pramel12, Zc3h15, Agl, Idh3b, Pold3, Mterf1b, Zcchc9, Thoc5, Isca1, Pmpca, Entr1, Bdp1, Bcl7b, Dync2i2, Usf1, Mtpn,
Psen1, Cnot10, Timmdc1, Usp8, Rps17, Lyrm2, Palb2, Dctn5, Washc4, Mga, Urm1, Mterf1a, Zscan21, Asb1, Sumo1, Katna1, Ngrn, Appl2, Zbtb45, Snrpb2, Sec61a1, Exoc2, Trim41, Tatdn3, Nsl1,
Fubp3, Dnai4, Mier1, C330018D20Rik, Zscan25, Rmnd1, Dcph1, Ubr1, Sympk, Foxa3, Rpl34-ps1, Rpl34, Timm23, Parg, Fbp2, Coq3, Farsa, Nyx, Unc50, Med10, Coa5, Alkbh3, Prepl, Camkmt, Grpel2,
Mff, Zfp518a, Snx29, Endov, Rbm45, Stk16, Glb1l, Gnai3, Lamtor3, Cdk11b, Sart3, Iscu, Daxx, Rsl1d1, Rps13, Fam32a, Stk4, Ints13, Fgfr1op2, Srfbp1, Cacybp, Nedd9, Eogt, Tomm22, Atxn2l,
Ddx39b, Setdb1, Sptlc1, Dohh, AI467606, Klhl18, Kif9, Mrpl20, Ndufb5, Mrpl47, Rnf185, Tomm20, Dguok, Msantd2, Thg1l, Spata33, Chmp1a, Sys1, Actr2, Arpc3, Snrnp27, Top3b, Kin, Atp5f1c, Csnk2a1,
D030056L22Rik, Ncbp2, Ncbp2as2, Rpf2, Kifc1, Rnpc3, Edc3, Surf6, Snx1, Gabpb1, Gale, Utp3, Ybey, Mcm3ap, Las1l, Mcm3, Zfp62, Tmem230, Arsg, Zfp865, Ssr2, Cstf2t, Diaph3, Wdr73, Srsf5,
Oxnad1, Dph3, Abhd18, Luc7l, Slx9, Mocs3, Dpm1, Tssc4, Tfpt, Prpf31, Rpsa, Kri1, Zkscan8, Slc16a6, Mdn1, Cdk10, Yrdc, 1110065P20Rik, Psme4, Hif1an, Git2, Ube3c, Zfp143, Gtf2h3, Eif2b1,
Tecpr2, Cinp, Vps37b, Krr1, Txnl1, Rps14, Ppib, Rpl29, Vcf1, Mtnap1, Zpbp, Tmem258, Fen1, Dnajb6, Tmem208, Fbxl9, Zfp316, Uqcrfs1, Dnajc1, Ltn1, Tmem33, Zfp54, Extl3, Vps4b, Selenoo,
Slc61a1, Dhx36, Ovca2, Phb2, Emg1, Lsm5, Ppp1r16a, Trmt6, Mcm8, Uspl1, Wdr37, Btf3, Dnajc24, Prpf40a, Arl6ip6, Sfr1, Fam110a, Psmg1, Cox7a2, Shisa5, Bank1, Anapc11, Alyref, Hspa4, Snrnp200,
1810024B03Rik, Tm9sf2, Sh3gl1, Zfp113, Sf3b2, Rhobtb1, Pogz, Tmem39a, Kif20b, Pnkp, Thap7, Snu13, Skic2, Nelfe, Cfp, Rpe, Pias2, Ndufaf1, Eif4e2, Mak16, Minpp1, Gar1, Slc15a3, Pgap3, Llph,
Nubp1, Kti12, Prpf19, Dtymk, Ints12, Gstcd, Cct5, Atpsckmt, Rab24, Prelid1, Tbrg1, Wdr4, Elf2, Tfam, Rhot2, Gabpb2, Cyb5r3, Szt2, Med8, Pafah1b2, Actl6a, Tnpo3, Rab3gap2, Pdcd2, R3hdm2,
Lat, Saal1, Mob4, Rab5if, Rtel1, Tbp, Ndufs2, Tmem9b, Paip2, Zfp639, Lrwd1, Alkbh4, Cops8, Atp7a, Spred1, Med18, Ergic3, 6430550D23Rik, Fam91a1, Exd2, Calu, Btaf1, Mrps18a, Zc3h10, Arhgef1,
Slc25a46, Eif4a3, Mrps34, Eme2, Exosc4, Tmbim4, Smim8, C87436, Uba6, Champ1, Srpra, Foxred1, Mfsd8, Srsf4, Sdhc, Mpz, Fancd2, Emc3, Fbxw8, Pigbos1, Pigb, Zbtb11, Jmjd7, Ap2b1, Tomm6,
Slc25a32, Dcaf13, Pfdn2, Nit1, Saysd1, Abcc10, Tmem198, Chpf, Cmpk1, Tbrg4, Atg101, Pigw, Myo19, Ercc3, Tmem185b, Rnf115, Polr3c, Ercc6l2, Srsf7, Tpm3, Nsrp1, Zfp408, Ppat, Paics, Pcyt1a,
Washc1, Trim35, Serinc5, Sdad1, Zfp568, F2rl3, Klhl6, Srek1, Usp36, Zfp512, Rars1, Wdr45b, B3gat3, Dnajb1, Itm2b, Mtg2, Mcm7, Ap4m1, Rpl6, Itprid2, Spg7, Spata17, Gpatch2, Ndufa9, BC031181,
Rps6, Tmem260, Pggt1b, Mrps18c, Helq, Rars2, Orc3, Pdf, Pex3, Adat2, Xpo6, Tfrc, Lmbrd1, Malsu1, Zfc3h1, Thap2, Atf4, Kbtbd2, Sub1, Rrp15, Erlin2, Mief1, Ppm1g, Khdrbs1, Chchd5,
Itgb1, Tmed2, Sugp2, Armc6, Tprkb, Nat8f1, Zfp560, Zscan12, Smim11, Cct2, Pdss1, Gnpat, Fsaf1, Mon2, Uba2, Taf9, Rad17, Ak6, Srd5a3, Atr, 1700065D16Rik, Fignl1, Mbd2, Dcp1a, Cdc34,
Naa35, Wdr3, Dpp8, Ap1b1, Garre1, Dcaf15, Nol12, Dhps, Dnajb12, Yipf4, Ddx24, Slc25a38, Lrriq3, Fpgt, Rab12, Mrps23, Bag6, Rapgef3, Mtx2, Rps16, Ppp4r3b, Ankrd42, E2f4, Rpl27, Sec31a,
Adipor1, Selenok, Ubl7, Pira6, Tnfrsf12a, Golga1, Sf3b6, Hmg20a, Mtif2, Prkacb, Cbfa2t3, Cep63, Anapc13, Ppp2cb, Nsa2, Gfm2, Ddx47, Yipf2, Timm29, Prpf38a, Orc1, Pacs1, Prpf3, Chordc1, Zranb2,
Dnttip2, Rab6a, Tm2d1, Pira7, Pira4, Pira11, Gm14548, Ddx27, Shoc2, Bbip1, Dele1, Eif4a1, Harbi1, Atg13, Tax1bp1, Sh3tc1, Tatdn1, Smim19, Slc20a2, Ndufb9, Khdc4, Saxo2, Efl1, Shq1, Peak1,
Nolc1, Ptgr2, Fchsd2, Purb, Zfp266, Ythdf3, Rab11a, Emc7, Ncaph2, Lmf2, Pgam5, Bnip2, Lnpep, Actr3, Ddx20, Eapp, Nras, Tbkbp1, Rbm34, Cenph, Zyx, Tmem68, Tgs1, Acin1, 1700123O20Rik,
Arhgap30, Ubac2, Ccnl1, Synj2bp, S2bpcox16, Csrp1, Supt4a, Arid3b, Armc9, Zfp384, Cnpy3, Scand1, Cnbd2, Mafa, Tada3, Arpc4, Cd300lf, Dffb, Cep104, Vps26c, Usp34, Mrpl10, Lrrc46, Rab7, Noazfp,
Ccs, Ccdc87, Ccdc71, Smap2, Ap1g1, Ppie, Stx12, Wdr1, Prrg2, Nosip, Dnm1l, Mthfd1l, Fam149b, Ecd, Nfkbil1, Golga5, Atp6v1g2, Tfip11, Ilrun, Laptm5, Insig2, Klf2, Kansl3, Zzz3, Tgfbrap1,
AI597479, Zfp687, Tpm1, Hat1, Manbal, Trp53, Cog2, Exoc1, Rbm19, Tas1r1, Nol9, Ncstn, Copa, Grcc10, Klhdc8b, 2410002F23Rik, Sirt7, Eif1, Asxl2, Ehmt1, Ap5s1, Med4, Arfgap1, Sdhaf3, Cox16,
Sphk2, Rpl18, Nup155, Myl6b, C030006K11Rik, Nudt5, Cdc123, Hcfc1, Tbc1d5, Puf60, Prkar1a, Gosr2, Tpp2, Smim14, Sp2, P4hb, Hspa14, Cdnf, Rps7, Noc2l, Serpini1, Pdcd10, Lypla2, Polg2, Gtf3c1,
Eif4ebp2, Katnip, Tbc1d22a, Dcun1d5, Sptlc2, Med6, Sec24a, Adprs, Kat5, Ercc1, Slc35e2, Zfp64, Rnase4, Ang, Edc4, H3f3b, Rnf216, Rfx3, Trmt11, Ddx59, Xpnpep3, St13, Gsto2, Phf20l1, Trim39,
A130010J15Rik, Dnlz, Tmem128, Rnf40, Cfap119, Smim7, Mtf1, Kctd5, Tor1b, Elob, Pfn1, Fam13b, Diablo, Ergic2, Eif3c, Nup54, Rnf214, Pcsk7, Ago3, Hinfp, Usp16, Crebzf, Tmem234, Eif3i, Abhd17a,
Rrp8, Polr2j, Ilk, Sec24c, Ap5z1, Mlf2, Bacc1, Atxn7l3b, Taf1a, Ssrp1, Haspin, Pik3cg, Det1, Rps3a1, Ndufs3, Kbtbd4, Dcakd, Rfc4, Otud6b, Zfp622, Kat8, Ubox5, Fastkd5, Ccnh, Hnrnpf

Factor: Fli1 (Fli1 proto-oncogene, ETS transcription factor)
